Organism: Homo sapiens
Source: Harmonizome dataset HMDB Metabolites of Enzymes
Set type: metabolite
Association: protein-metabolite associations by manual literature curation
Measurement: association by literature curation

Genes (34):
DGAT2, LIPE, APOB, CEL, P4HB, PNLIPRP1, CPT2, CES1, SLC27A1, APOA5, MTTP, MGLL, LIPC, LIPG, PLB1, PNPLA4, LPL, APOE, PNPLA3, CPT1B, MOGAT3, PNLIPRP2, MOGAT1, PNLIP, LIPF,
CPT1A, APOC3, APOA1, MOGAT2, CD36, DGAT1, CETP, APOA4, LIPA

Gene set: TG(24:0/18:3(9Z,12Z,15Z)/20:5(5Z,8Z,11Z,14Z,17Z))
Link: http://www.hmdb.ca/metabolites/HMDB47577
